Organism: Drosophila melanogaster
Source: Gene Ontology annotations
Aspect: biological process
Evidence codes: IEA electronic annotation; IGI genetic interaction; IMP mutant phenotype

Genes annotated directly (3):
- CG33298 (uncharacterized protein): involved in, IGI with Osbp PMID:22234859
- Osbp (Oxysterol binding protein): involved in, IMP PMID:22234859
- Syx16 (Syntaxin 16): involved in, IEA

GO term: trans-Golgi network membrane organization
A process which results in the assembly, arrangement of constituent parts, or disassembly of a trans-Golgi network membrane.
Identifier: GO:0098629
Parent terms: is a membrane organization
